protein initiator methionine removal involved in protein maturation (GO:0035551)
Homo sapiens, miEAA, GO Annotations indirect mature

microRNAs (38):
hsa-let-7c-5p, hsa-miR-124-3p, hsa-miR-125b-5p, hsa-miR-129-5p, hsa-miR-143-3p, hsa-miR-155-5p, hsa-miR-16-5p, hsa-miR-181a-5p, hsa-miR-216a-5p, hsa-miR-24-3p, hsa-miR-26a-5p, hsa-miR-26b-5p, hsa-miR-296-3p, hsa-miR-3163, hsa-miR-324-5p, hsa-miR-34a-5p, hsa-miR-4277, hsa-miR-4289, hsa-miR-4474-3p, hsa-miR-4652-3p, hsa-miR-4668-3p, hsa-miR-4708-5p, hsa-miR-4743-3p, hsa-miR-4770, hsa-miR-548e-5p,
hsa-miR-5701, hsa-miR-584-3p, hsa-miR-6088, hsa-miR-615-3p, hsa-miR-6758-3p, hsa-miR-6817-3p, hsa-miR-6873-3p, hsa-miR-6895-3p, hsa-miR-7108-5p, hsa-miR-7110-3p, hsa-miR-769-3p, hsa-miR-8055, hsa-miR-95-5p
